CHiP TRIM28-19339689
Mus musculus, Enrichr library ESCAPE

Study: PMID:19339689
Set type: gene sets from embryonic stem cell studies: binding targets, perturbation responses, interactions and screen hits
Resource: http://www.maayanlab.net/ESCAPE/

Genes (3068):
1110004F10Rik, 1110034A24RIK, 1110064P04RIK, 1700001O22Rik, 1700030J22Rik, 1700052K11Rik, 1700065D16Rik, 1700067K01Rik, 1700120K04Rik, 1810009A15Rik, 2410004B18Rik, 2510009E07Rik, 2510039O18Rik, 2810025M15Rik, 2810408M09RIK, 40242, 4631402N15RIK, 4921522P10Rik, 4930483J18Rik, 4930515G01Rik, 4930583K01Rik, 4930594M22Rik, 4931440P22Rik, 4933430I17Rik, 5330438D12Rik,
5330439B14Rik, 5730410E15RIK, 5830427D03RIK, 6030445D17Rik, 6330549D23Rik, 6820408C15Rik, 9330154J02Rik, 9330172E22Rik, 9430078G10Rik, 9530056K15Rik, A230052G05Rik, A2m, A430005L14Rik, A430057M04Rik, A530013C23Rik, A730008H23Rik, A830018L16Rik, A830031A19Rik, A830073O21Rik, AA388235, AA415398, AA536717, AA881470, Aaas, Aagab,
Aars1, Aatf, Aatk, Abca17, Abca2, Abca3, Abcb8, Abcc4, Abcc5, Abcd3, Abce1, Abcg1, Abcg2, Abhd1, Abhd8, Abi1, Ablim2, Abtb2, Acaa1a, Acad10, Acan, Acap3, Acbd6, Ace, Acer2,
Acer3, Aco1, Aco2, Acot1, Acot2, Acot3, Acot4, Acot5, Acot6, Acsl3, Actg1, Actl6b, Actr1b, Acvr2a, Ada, Adad1, Adam19, Adam22, Adam9, Adamts2, Adamts8, Adamtsl4, Adat2, Adck1, Adcy1,
Adcy9, Add3, Adgra2, Adgrb2, Adgre5, Adh5, Adhfe1, Adipor1, Adm2, Ado, Adora2b, Adpgk, Adprs, Adra1d, Adra2c, Adrb1, Adrb3, Adrm1, AF397014, Afg3l1, Afg3l2, Agbl5, Agfg1, Aggf1, Ago1,
Ago3, Agpat2, Agpat5, Ahctf1, Ahcyl2, Ahdc1, Ahi1, AI413582, AI467606, AI480653, AI504432, AI553587, AI595406, AI839735, AI847670, AI851790, Ajuba, Ak3, AK3L1, Akap1, Akap10, Akap12, Akap19, Akr1b1, Akr7a5,
Aktip, AL022779, Alad, Alas1, Aldh1a2, Aldh7a1, Alg1, Alg12, Alg5, Alg9, Alkbh2, Alkbh4, Alkbh5, Aloxe3, Als2, Als2cl, Alx3, Alyref, Alyref2, Ambra1, Amd1, Amd2, Amer2, Amh, Amigo2,
Ammecr1l, Amn, Anapc10, Anapc11, Anapc13, Anapc7, Angptl4, Angptl6, Ank, Ankib1, Ankle2, Ankrd10, Ankrd13a, Ankrd13c, Ankrd27, Ankrd37, Ankrd40, Ankrd46, Ankrd54, Anks1, Anln, Ano6, Anp32b, Antxr1, Antxr2,
Ap1g1, Ap2b1, Ap3b1, Ap3b2, Ap5b1, Ap5m1, Ap5s1, Apba2, Apbb2, Api5, Aplp2, Apoc1, Apom, App, Appbp2, Aprt, Arap1, Arf1, Arf3, Arf4, Arf6, Arfgap2, Arfgap3, Arglu1, Arhgap26,
Arhgap31, Arhgap45, Arhgdia, Arhgef12, Arhgef4, Arid5a, Arih1, Arih2, Arl10, Arl13b, Arl2, Arl2bp, Arl4a, Arl4c, Armc1, Armc6, Armc7, Armc8, Arpc5, Arpc5l, Arrb2, Arrdc2, Arsb, Artn, Arvcf,
Arxes1, Asah1, Asb4, Ascl2, Asf1a, Ash2l, Aspdh, Asph, Aspscr1, Ass1, Astl, Astn1, Asxl1, Atad2, Atad2b, Atad3a, Atad3aos, Ate1, Atf4, Atf7ip, Atg10, Atg16l1, Atg3, Atg4b, Atg4c,
Atl1, Atoh8, Atp10a, Atp13a1, Atp1a1, Atp1a3, Atp1b1, Atp23, Atp2a3, Atp5f1a, Atp5f1c, Atp5if1, Atp5pf, Atp6v0b, Atp6v1b2, Atp6v1f, Atp8b1, Atpaf1, Atpaf2, Atrnl1, Atxn7l1, AU014645, AU016693, AU021092, AU022252,
AU022870, AU040320, AU040829, Auh, Aurka, AV340375, AW049604, AW049765, AW146020, AW146242, AW495713, AW554918, AW822216, Axin2, AY074887, Azi2, Azin1, B230110C06Rik, B230219D22Rik, B230317F23Rik, B3galnt1, B3galnt2, B3galt6, B4galnt1, B4galnt3,
B4galt1, B4galt2, B4galt3, B630019K06Rik, Babam2, Bacc1, Bag1, Bag2, Bag5, Bag6, Baiap2, Bambi, Banp, Barx2, BC002216, BC003324, BC003331, BC004044, BC006662, BC016495, BC017133, BC019561, BC021614, BC021891, BC022593,
BC024479, BC024868, BC025575, BC025816, BC029169, BC030477, BC031181, BC034204, BC035295, BC038822, BC040758, BC046331, BC048403, BC048644, BC050078, BC050210, BC050777, BC051227, BC052328, BC056923, BC057371, BC057627, BC057893, BC060267, BC060631,
BC107364, Bcan, Bcar1, Bcar3, Bckdk, Bcl11a, Bcl11b, Bcl2l2, Bcl6, Bclaf1, Bcor, Bend5, Bhlhe22, Bhlhe23, Bicd2, Bid, Birc6, Bkgd, Bloc1s3, Bmf, Bmi1, Bmp2, Bmp7, Bmp8a, Bmper,
Bmpr1a, Bmpr2, Bmyc, Bnip2, Bok, Bola1, Bphl, Bpnt1, Bpnt2, Brap, Brca2, Brd3, Brinp2, Bsg, Btbd1, Btbd6, Bub3, Lpar1, C130021I20Rik, C130040N14Rik, C130074G19Rik, C1qbp, C1ql1, C1ql2, C1ql4,
C230071H18RIK, C230096C10RIK, C2cd2, C2cd2l, C76566, C80913, C85492, Ca11, Ca2, Ca5a, Ca7, Cab39, Cab39l, Cables1, Cables2, Cabp7, Cachd1, Cacna1b, Cacnb2, Cacng2, Cacul1, Cacybp, Calhm6, Calm1, Calr,
Camk1d, Camk2b, Camk2d, Camkv, Capg, Capn2, Capn7, Capns1, Carnmt1, Caskin2, Casp9, Castor2, Catsper2, Catsperg1, Cavin3, Cbfb, Cbln1, Cbln2, Cbr3, Cbx1, Cbx2, Cbx3, Cbx4, Cc2d1b, Ccdc106,
Ccdc12, Ccdc124, Ccdc125, Ccdc126, Ccdc177, Ccdc3, Ccdc40, Ccdc50, Ccdc69, Ccdc71l, Ccdc85b, Ccdc88a, Cchcr1, Ccna1, Ccna2, Ccnc, Ccne2, Ccng2, Ccnj, Ccnl2, Ccnq, Ccny, Ccp110, Ccpg1, Ccser2,
Cct4, Cd151, Cd164, Cd47, Cd55, Cd68, Cd83, Cdc16, Cdc25a, Cdc37l1, Cdc42bpb, Cdc42se1, Cdc5l, Cdc7, Cdc73, Cdca4, Cdca7, Cdh16, Cdh24, Cdh3, Cdh4, Cdhr5, Cdk11b, Cdk19, Cdk5,
Cdk5r1, Cdk5r2, Cdk5rap1, Cdk6, Cdkl2, Cdkn1b, Cdkn1c, Cdkn2a, Cdkn2aip, Cdkn2b, Cdkn2c, Cdnf, Cdr2, Cds2, Cdt1, Cdv3, Cebpb, Celf1, Celsr2, Celsr3, Cenpm, Cenpn, Cenpp, Cep135, Cep68,
Cep78, Cep95, Cers1, Cers2, Cert1, Ces3b, Cetn3, Cfap20dc, Cfap418, Cfap68, Cfap96, Cfdp1, Cfi, Cfl1, Cfl2, Cflar, Cga, Cgas, Chaf1a, Champ1, Chchd1, Chchd4, Chchd5, Chchd6, Chd1l,
Chd9, Cherp, Chfr, Chgb, Chka, Chml, Chmp1a, Chmp5, Chpf, Chrac1, Chrna4, Chrnb2, Chst10, Chst11, Chst14, Chst2, Chst8, Chtop, Ciapin1, Cibar1, Cideb, Cidec, Cilk1, Cinp, Cipc,
Cisd1, Cish, Cited2, Ciz1, Ckap2, Ckb, Cklf, Clcc1, Clcf1, Clcn2, Clcn3, Cldn4, Clic4, Clk1, Clk3, Cln8, Clns1a, Clock, Cmc2, Cmpk1, Cmtm1, Cmtm3, Cmtm4, Cmtr1, Cnbp,
Cnep1r1, Cnih3, Cnih4, Cnksr3, Cnn3, Cnnm1, Cnnm2, Cnnm3, Cnot11, Cnot2, Cnot3, Cnot6, Cnot7, Cnot9, Cnp, Cnr1, Coa6, Coa8, Cog2, Coil, Col15a1, Col27a1, Col4a1, Col4a2, Col8a2,
Colgalt1, Colgalt2, Commd3, Commd7, Comtd1, Copb1, Copg2, Coprs, Cops5, Cops6, Coq10b, Coq5, Coq8b, Coq9, Coro6, Cox11, Cox20, Cox4i1, Cox5a, Cox6a1, Coxfa4l3, Cpe, Cpeb1, Cpeb3, Cplx1,
Cpne1, Cpne2, Cpne7, Cpsf4, Cpt1c, Cracr2b, Crat, Creb1, Creb3, Creb3l3, Creg2, Creld2, Crip2, Crlf3, Crot, Crppa, Crtap, Crtc1, Cry1, Cse1l, Csf1, Csnk1a1, Csnk1d, Csnk2a1, Csnk2a2,
Cstf1, Ctbp2, Ctcf, Ctdp1, Ctnna1, Ctnna3, Ctnnal1, Ctnnb1, Ctxn1, Cul2, Cul4a, Cul5, Cux1, Cux2, Cxcl14, Cyb5b, Cyc1, Cygb, Cyld, Cyp1b1, Cyp20a1, Cyp27a1, Cyp2r1, Cyren, Cyria,
D130007C19Rik, D14ERTD581E, D17H6S56E-5, D830013H23Rik, D830050J10Rik, D8Ertd738e, Dab1, Dact2, Dapk3, Dbf4, Dbr1, Dcaf10, Dcaf13, Dcakd, Dck, Dclk2, Dclre1a, Dcp1b, Dctn2, Dcun1d5, Ddah1, Ddx18, Ddx19a, Ddx19b, Ddx20,
Ddx28, Ddx31, Ddx4, Ddx5, Ddx59, Ddx6, Deaf1, Dedd, Def8, Dennd5b, Denr, Depdc1b, Deptor, Desi2, Dffb, Dgat1, Dgkz, Dhcr24, Dhps, Dhrs1, Dhx32, Dhx9, Diaph3, Dido1, Dipk2a,
Dis3, Dis3l2, Disc1, Dleu7, Dlgap2, Dap3, Dll1, Dll4, Dlst, Dlx2, Dmrt1, Dna2, Dnaaf19, Dnaaf9, Dnaja1, Dnajb1, Dnajb3, Dnajb4, Dnajb6, Dnajc1, Dnajc11, Dnajc16, Dnajc2, Dnajc21, Dnajc4,
Dnajc5, Dnajc6, Dnajc8, Dnali1, Dnase2a, Dner, Dnlz, Dnm1, Dnm1l, Dnmt3b, Dock1, Dock4, Dock7, Dok4, Dolk, Dolpp1, Donson, Dpagt1, Dph1, Dph2, Dpm1, Dpp6, Dppa3, Dpysl2, Drc8,
Dse, Dsg2, Dstn, Dstyk, Dtx4, Dtymk, Dus2, Dusp1, Dusp12, Dusp2, Dusp3, Dusp4, Dusp6, Dym, Dync1i1, Dync1li2, Dync2h1, Dync2i1, Dync2i2, Dynll1, Dynll2, Dyrk3, E2f4, E2f5, E2f6,
E2f8, Eaf2, Eapp, Ears2, Ebf1, Ecd, Ece2, Ecel1, Edem3, Edf1, Eea1, Eed, Eef2, Eef2kmt, Eefsec, Efhd1, Efnb2, Efr3a, Eftud2, Egr1, Ehbp1l1, Ehd3, Ehd4, Eid1, Eid3,
Eif2a, Eif2b5, Eif3a, Eif3b, Eif3f, Eif4a1, Eif4a2, Eif4e3, Eif4ebp1, Eif4g2, Eif4g3, Eif4h, Eif5a, Elapor2, Elavl2, Elf1, Ell3, Elmod2, Elovl4, Elovl6, Emc8, Emilin1, Emilin2, Emx2, Enc1,
Endod1, Endog, Enkd1, Eno3, Enoph1, Enox1, Enpp4, Entpd4, Eogt, Eomes, Epb41l4a, Epb41l5, Epc1, Epc2, Epha7, Ephb3, Ephb4, Epm2aip1, Epn2, Epop, Eprs1, Eral1, Erbb2, Ercc6l2, Ergic2,
Eri1, Erich1, Erlin1, Ermardl2, Ern1, Ero1a, Ero1b, Esyt2, Esyt3, Etf1, Etnk2, Ets1, Ets2, Etv3, Etv4, Etv6, Evc, Evc2, Evl, Evx1, Exoc2, Exoc5, Exoc8, Exosc3, Exosc6,
Exosc8, Eya1, Ezh2, Ezr, F8a, Faah, Faap100, Faf1, Faf2, Faim, Fam107b, Fam110b, Fam110c, Fam120c, Fam13b, Fam162a, Fam171b, Fam174a, Fam181b, Fam187a, Fam204a, Fam219b, Fam3c, Fam53a, Fam53b,
Fam78a, Fam89b, Fam98c, Fank1, Far1, Fars2, Farsa, Fasn, Fbln1, Fbn2, Fbrsl1, Fbxl15, Fbxl2, Fbxl4, Fbxl6, Fbxl8, Fbxo21, Fbxo22, Fbxo25, Fbxo27, Fbxo30, Fbxo42, Fbxo46, Fbxo7, Fbxo9,
Fbxw11, Fbxw2, Fchsd1, Fdx1, Fem1al, Fem1b, Fgd6, Fgf18, Fgf20, Fgf22, Fgf8, Fgfbp3, Fgfr1, Fgfr4, Fh1, Fhdc1, Fibp, Ficd, Fitm2, Fjx1, Fkbp10, Fkbp4, Fkbp6, Flii, Flrt2,
Flt3, Flt4, Fmnl1, Fn1, Fndc10, Fndc3b, Foxc2, Foxd1, Foxd3, Foxe1, Foxe3, Foxf1, Foxj2, Foxj3, Foxl1, Foxm1, Foxo1, Foxo3, Foxo6, Foxq1, Fras1, Frat1, Frat2, Frmd6, Frs2,
Fsaf1, Fsd2, Fstl4, Fubp1, Fzd1, Fzd2, Fzd4, Fzd5, Fzd7, Fzd8, G0s2, Gab1, Gabarapl2, Gabpa, Gabpb1, Gabra4, Gabra5, Gad2, Galnt14, Galnt2, Galr2, Galr3, Gapvd1, Gar1, Gars1,
Gas1, Gas2l1, Gas6, Gata6, Gatc, Gba2, Gbx2, Gcat, Gch1, Gclc, Gdf1, Gdf6, Gdnf, Gdpd5, Gfer, Gfpt2, Gfra2, Gga1, Gga2, Gga3, Ggh, Gid4, Gigyf2, Gins3, Git2,
Gjc1, Gjd2, Gli3, Glipr2, Glrx, Glrx2, Glul, Gm266, Gmcl1, Gmeb2, Gmnn, Gna13, Gnai2, Gnal, Gnaq, Gnas, Gnb1l, Gnl1, Gnpat, Gnpda1, Gnpnat1, Gnptab, Golga1, Golga5, Golga7,
Golph3, Golt1b, Gorasp2, Golm1, Got2, Gp1bb, Gp5, Gpa33, Gpatch1, Gpatch3, Gpc1, Gpc3, Gpcpd1, Gpd1l, Gpr135, Gpr139, Gpr180, Gpr26, Gpr85, Gprc5c, Gpsm2, Gpt2, Gramd1a, Grb7, Grhl3, Grm6,
Gsk3b, Gspt1, Gstcd, Gstm1, Gsto2, Gstz1, Gtf2a2, Gtf2f2, Gtf2ird2, Gtf3a, Gtf3c4, Gtpbp1, Gulp1, Gsr, H1f0, H2-Ab1, H2-Q2, H2-Q6, H2-Q8, H2ax, H2bc18, H3c13, H4c14, Hacd3, Hace1,
Haglr, Hand1, Hand2, Has3, Haspin, Haus1, Haus4, Hccs, Hcrtr2, Hdac2, Hdgfl3, Heatr3, Henmt1, Herc2, Herc3, Herpud2, Hes5, Hexa, Hexb, Hhat, Hhex, Hhip, Hic1, Hif1a, Hif1an,
Higd1a, Higd2a, Hint1, Hint2, Hipk3, Hira, Hivep1, Hlx, Hmces, Hmcn1, Hmg20a, Hmga1, Hmga2, Hmgcr, Hmgn1, Hmgn2, Hmgn3, Hmgxb3, Hmox1, Hmx2, Hnrnpa2b1, Hnrnpa3, Hnrnpab, Hnrnpdl, Hnrnph1,
Hnrnpk, Hnrnpll, Homer1, Homez, Hook2, Hook3, Hopx, Hoxa1, Hoxa10, Hoxa11, Hoxa2, Hoxa7, Hoxa9, Hoxb9, Hoxd1, Hoxd8, Hoxd9, Hp1bp3, Hpdl, Hps6, Hr, Hs3st3a1, Hs3st3b1, Hs6st1, Hs6st3,
Hsbp1, Hsd17b8, Hsf2, Hsf4, Hsp90aa1, Hspa14, Hspa1a, Hspa1b, Hspa1l, Hspa4, Hspa4l, Hspa9, Hspb1, Hspd1, Hspe1, Htr6, Htra1, Hunk, Hyal2, Hyal3, Hycc1, Hyi, Hypk, Dap, Iars2,
Iba57, Id2, Idh1, Idh2, Ier2, Ier5, Ier5l, Ifitm1, Ifitm2, Ifitm3, Ifrd1, Ifrd2, Ift80, Ift88, Imp3, Igfbp2, Igfbp3, Igfbp4, Igfbp7, Igfbpl1, Igsf21, Ihh, Ikzf1, Ikzf3, Il10rb,
Il1rap, Il22ra1, Il6, Il6ra, Il6st, Ilkap, Impact, Impdh1, Ina, Inava, Ing1, Ing5, Inha, Inka2, Ino80, Insig2, Rif1, Insm2, Ints11, Ints12, Ints14, Ints5, Ints8, Ip6k1, Ipmk,
Ipo11, Ipo9, Ipp, Iqce, Iqcg, Iqsec3, Irak1bp1, Irf2bpl, Irx5, Isca1, Isl2, Islr2, Ist1, Itfg1, Itga3, Itga5, Itgav, Itgb1, Itgb4, Itpkc, Itpr3, Izumo4, Jag1, Jag2, Jagn1,
Jak1, Jak3, Jmy, Josd1, Josd2, Jph3, Jun, Junb, Jund, Jup, Kank4, Kansl2, Kars1, Katnal1, Kbtbd7, Kcna3, Kcna6, Kcna7, Kcnb1, Kcnc3, Kcnc4, Kcnj10, Kcnj4, Kcnk1, Kcnk15,
Kcnmb4, Kcnn1, Kcnn2, Kcnrg, Kcns2, Kctd12, Kctd13, Kctd15, Kctd18, Kctd21, Kctd5, Kctd8, Kdm1a, Kdm2a, Kdm3a, Kdm4c, Kdm5b, Kdm6a, Kdr, Kdsr, Keap1, Khdc3, Khdrbs1, Kif13a, Kif23,
Kif26b, Kif5a, Kifbp, Kifc3, Kin, Kirrel3, Kit, Klf1, Klf10, Klf13, Klf16, Klf2, Klf5, Klf9, Klhdc1, Klhdc4, Klhl12, Klhl21, Klhl28, Klhl31, Klhl9, Klrg2, Kmo, Kmt5b, Knop1,
Kpna1, Kpna2, Kpna4, Krit1, Krr1, Ksr1, Ky, Lama1, Lamc2, Large1, Large2, Larp6, Lasp1, Lbr, Lbx1, Dld, Ldlrap1, Lefty2, LENG4, Letm1, Letmd1, Lfng, LHFP, Lhx2, Lifr,
Lig3, Lig4, Lin7c, Lipe, Lipt2, Lmln, Lmntd2, Lmx1a, Lmx1b, Lnpep, LOC217066, LOC432602, LOC432637, LOC432743, LOC432870, LOC432982, LOC433157, LOC433801, LOC435970, LOC546723, LOC628586, LOC639653, Lonp1, Lonrf3, Lpar3,
Lpcat1, Lpcat4, Lrfn4, Lrig1, Lrig2, Lrp10, Lrp4, Lrpprc, Lrrc25, Lrrc3b, Lrrc40, Lrrc41, Lrrc58, Lrrc59, Lrrc8a, Lrrc8d, Lrrcc1, Lrrk2, Lrrn2, Lrwd1, Lsm11, Lsm14a, Lsm14b, Lsm2, Lsm6,
Ltb4r1, Ltb4r2, Luc7l3, Lurap1l, Lypd1, Lypla1, Lyrm2, Lyrm4, Lyrm7, Lyset, Lysmd2, Mab21l2, Macir, Macrod2, Macroh2a2, Madd, Maf1, Mafg, Magi1, Magi3, Magoh, Malt1, Man1a2, Man2a1, Map10,
Map1lc3b, Map2k2, Map2k3, Map2k3os, Map2k5, Map3k1, Map3k11, Map3k14, Map3k4, Map3k5, Map3k6, Map3k9, Map4, Gck, Map4k5, Map6, Map6d1, Map7, Map7d1, Mapk1, Mapk6, Mapkapk3, Mapre2, Mapre3, Mapt,
Mars1, Mastl, Mat2a, Matcap1, Matr3, Mau2, Mb21d2, Mbd2, Mbtps1, Mccc2, Mchr1, Mcl1, Mcm8, Mcoln1, Mcph1, Mcrip2, Mctp1, Mcts2, Mdfic, Mdh2, Mdm4, Me2, Mecom, Mecr, Med14,
Med25, Mef2a, Megf9, Men1, Mertk, Mesp2, Mest, Mettl21a, Mettl26, Mettl5, Mex3c, Mff, Mfn1, Mfsd11, Mfsd2a, Mgat4c, MGC107702, MGC117846, MGC68323, Mia3, Mib2, Micu2, Mief2, Mien1, Miga1,
Mindy2, Mipep, Mix23, Mixl1, Mkrn1, Mlc1, Mlf2, Mlh1, Mllt1, Mllt10, Mllt11, Mlxip, Mmaa, Mmadhc, Mmd, Mme, Mmp14, Mmp15, Mms19, Mob1b, Mob2, Mob3c, Mob4, Mgat2, Mov10l1,
Mpc1, Pfn2, Mplkip, Mpnd, Mppe1, Mpzl1, Mrfap1, Mri1, Mrm1, Mroh8, Mrpl18, Mrpl3, Mrpl33, Mrpl34, Mrpl40, Mrpl48, Mrpl49, Mrpl57, Mrpl9, Mrps24, Mrps25, Mrps26, Mrps30, Mrps31, Mrps7,
Mrs2, Msc, Msh4, Msh6, Msi2, Msl1, Msx2, Mt1, Mt2, Mta2, Mtag2, Mtarc2, Mtch2, Mtdh, Mtf2, Mtfr1, Mtfr1l, Mtmr2, Mtmr3, Mtmr9, Mtnap1, Mto1, Mtpap, Mtres1, Mtrf1,
Mtss1, Mtus1, Mtx1, Mtx2, Mus81, Mxd3, Mybl2, Mybph, Mycbp, Myd88, Myl12b, Myo10, Myo5a, Myoz3, Mypop, Mzb1, Naa15, Naa16, Nadk, Nae1, Naif1, Nampt, Nanog, Nap1l1, Nap1l5,
Nars2, NAT6, Nat8f1, Natd1, Nav2, Naxe, Nbn, Ncapd3, Ncbp2, Ncdn, Nck2, Nckap5l, Nckipsd, Ncoa5, Ncor1, Ndel1, Ndfip2, Ndor1, Ndufa13, Ndufa6, Ndufab1, Ndufb8, Ndufc1, Ndufv2, Nebl,
Nectin1, Nefh, Nefl, Nefm, Nek2, Nek7, Nelfa, Nelfe, Neo1, Nes, Neurl1a, Neurl1b, Neurog2, Nfasc, Nfat5, Nfe2, Nfyc, Nhej1, Nherf2, Nhlrc1, Nhlrc2, Nhlrc3, Nipal2, Nipbl, Nipsnap2,
Nkain3, Nkd2, Nkx2-4, Nkx6-2, Nlrp10, Nmt2, Nnat, Nob1, Nog, Nol3, Arc, Nol7, Nop16, Nop9, Notch1, Notch2, Notum, Noxo1, Npas1, Npdc1, Nphp3, Nphs2, Npm3, Npr3, Nptx1, Nptx2,
Nptxr, Npy1r, Nqo1, Nr0b2, Nr1d1, Nr1d2, Nr2e1, Nr4a2, Sf1, Nrarp, Nrp2, Nrsn1, Nrxn2, Nsfl1c, Nsmce3, Nsun2, Nt5c3, Ntan1, Ntaq1, Ntf5, Ntmt1, Ntn1, Ntng2, Ntrk2, Ntsr2,
Nucleolin, Nudc, Nudt19, Nudt22, Nudt3, Nudt9, Numa1, Nup188, Nup43, Nup50, Nup88, Nup98, Nutf2, Nvl, Nxf1, Nxph1, Oaz3, Obi1, Odc1, Oga, Ola1, Olfm2, Olig1, Olig2, Opa1,
Opa3, Opn3, Optn, Or2i1, Or52z12, Or5p54, Orai1, Orc2, Ormdl1, Osbpl11, Osbpl8, Oser1, Osgepl1, Osr2, Ost4, Ostf1, Ostm1, Otub2, Otx1, Ovol1, Oxct1, Oxct2a, P2rx2, P2ry1, P3h1,
P3h2, P3h4, P4htm, Pabir1, Pabpc4, Pabpc6, Pacs1, Pacsin1, Pakap, Pank1, Pank4, Panx1, Papolb, Papss1, Paqr8, Paqr9, Pard3, Parg, Park7, Parp1, Patz1, Pawr, Pax2, Pcbp3, Pcdh8,
Pcdhb12, Pcdhb13, Pcdhb22, Pcdhga10, Pcdhga11, Pcdhga12, Pcdhga4, Pcdhga5, Pcdhga8, Pcdhgb1, Pcdhgb2, Pcdhgb4, Pcdhgb6, Pcdhgb7, Pcdhgb8, Pced1a, Pcgf2, Pcgf6, Pcid2, Pclo, Pcmt1, Pcnp, Pcnx1, Pcnx3, Pcyt1a,
Pcyt2, Pdcd2, Pdcd6ip, Pdcd7, Pde4dip, Pde5a, Pdgfc, Pdia3, Pdia5, Pdia6, Pdik1l, Pdk2, Pdlim5, Pdpr, Pdss2, Pdxdc1, Pdxk, Pdxp, Pdyn, Pdzd8, Peak1, Pear1, Pebp1, Peg12, Peg3,
Penk, Per2, Perp, Pex11b, Pex12, Pex16, Pex2, Pex3, Pfkfb3, Pfn1, Pgap4, Pgcka1, Pgls, Phactr4, Phaf1, Phax, Phf5a, Phkb, Phlda3, Phldb1, Phldb2, Phospho2, Phpt1, Phtf1, Pi4k2b,
Pi4ka, Pias4, Pigl, Pigp, Pigw, Pik3cb, Pikfyve, Pim1, Pink1, Pip4k2c, Pip4p2, Pithd1, Pitpnb, Pkm, Pkp2, Pkp4, Pla2g2d, Plagl1, Plcb1, Plcg1, Plekha1, Plekhb1, Plekhh2, Plekhj1, Plod1,
Plpp1, Plxdc1, Plxnc1, Plxnd1, Pm20d2, Pmaip1, Pmepa1, Pmpcb, Pms1, Pnrc1, Podn, Podxl, Pofut2, Pofut4, Poglut1, Poglut3, Polg, Polg2, Polh, Polm, Polr1e, Polr2c, Polr2h, Polr3e, Pomt2,
Popdc3, Pou2f1, Pou3f1, Pou4f2, Ppa1, Ppa2, Pphln1, Ppia, Ppib, Ppl, Ppm1e, Ppm1g, Ppm1l, Ppp1r12a, Ppp1r14a, Ppp1r1a, Ppp1r2, Ppp1r35, Ppp1r3c, Ppp1r8, Ppp1r9b, Ppp2ca, Ppp2r1a, Ppp2r2c, Ppp2r5e,
Ppp3ca, Ppp3cc, Ppp4r3a, Ppp6c, Ppp6r3, Prdm16, Prdm4, Prdm5, Prdx2, Prep, Prepl, Prkaa2, Prkab2, Prkag2, Prkar2a, Prkce, Prkcq, Prkcz, Pkd1, Rax, Prlr, Prmt2ip, Prmt7, Proc, Prokr1,
Pros1, Proser1, Proser2, Prox2, Prpf38b, Prpf4b, Prpf6, Prph, Prps1l3, Prr14, Prr3, Prrc1, Prrg4, Prss8, Psd, Psma3, Psma4, Psma7, Psmb3, Psmc2, Psmd11, Psmd7, Psmg2, Pspc1, Pspn,
Pstpip2, Ptbp1, Ptbp3, Ptcd1, Ptch1, Ptdss2, Ptf1a, Ptger3, Ptges2, Ptges3, Ptgfrn, Ptgr3, Ptma, Ptp4a1, Ptpa, Ptpn18, Ptpn2, Ptpn3, Ptpn9, Ptpre, Ptprg, Ptprm, Ptpru, Ptrh2, Pttg1ip,
Puf60, Pum1, Purb, Pxdc1, Qki, Qsox2, RAB1, Rab10, Rab12, Rab20, Rab23, Rab29, Rab31, Rab33b, Rab5if, Rab6a, Rab8a, Rabepk, Rabgap1l, Rabggtb, Rabif, Rabl6, Rac1, Rad18, Rad23a,
Rad23b, Rad54l2, Rad9b, Radil, Rae1, Raf1, Ralgapa2, Ramp1, Ramp2, Ranbp1, Ranbp17, Ranbp2, Rap2b, Rasa2, Rasal2, Rasef, Rasgef1b, Rasgrf1, Rasgrp1, Rasip1, Rasl10a, Rasl10b, Rassf10, Rassf5, Rassf7,
Rb1cc1, Rbbp5, Rbks, Rbl1, Rbm12, Rbm12b1, Rbm17, Rbm22, Rbm34, Rbm38, Rbm39, Rbm6, Rbms1, Rbmxl1, Rbmxl2, Rcn1, Rcan1, Rcbtb1, Rcc1, Rcc1l, Rce1, Rcn2, Rcor2, Rdh10, Rdx, Recql,
Reep5, Rela, Relt, Repin1, Rer1, Ret, Rev3l, Rex1bd, Rexo2, Rfc1, Rfc5, Rffl, Rfk, Rfwd3, Rfxap, Rgl1, Rgma, Rgp1, Rgs19, Rgs20, Rgs7, Rgs9bp, Rhbdl1, Rheb, Rhebl1,
Rhno1, Rhob, Rhot1, Rhou, Rimbp3, Rims2, Rin3, Ring1, Riok2, Riox1, Ripk1, Ripk2, Rmdn3, Rmi1, Rnase4, Rnaseh2a, Rnaseh2c, Rnd2, Rnd3, Rnf10, Rnf11, Rnf115, Rnf122, Rnf128, Rnf13,
Rnf139, Rnf14, Rnf149, Rnf151, Rnf167, Rnf170, Rnf180, Rnf182, Rnf2, Rnf207, Rnf220, Rnf225, Rnf24, Rnf4, Snurf, Rnf44, Rnf6, Rnf7, Rnpep, Ro60, Robo4, Rock1, Rock2, Rogdi, Ropn1l, Ror2, Ror1,
Rpain, Rpe, Rpia, Rpl10a, Rpl13, Rpl14, Rpl17, Rpl18a, Rpl22, Rpl27a, Rpl28, Rpl32, Rpl34, Rpl35, Rpl36al, Rpl37, Rpl7, Rpn2, Rpp14, Rprd1b, Rprml, Rps10, Rps15a, Rps17, Rps19,
Rps2, Rps20, Rps24, Rps6, Rps6ka1, Rps8, Rptor, Rrad, Rreb1, Rrp1b, Rrs1, Rsbn1, Rsph3a, Rsrc1, Rsrp1, Rtcb, Rtn4rl1, Rtraf, Rufy1, Runx1, Rusc2, Rwdd1, Rxfp2, Rxrb, Rxrg,
S100a13, S1pr5, Sac3d1, Sacm1l, Sall1, Samd10, Sap18, Sap30, Sar1b, Saraf, Sarm1, Sbspon, Scand1, Scarb2, Scarf2, Sccpdh, Scly, Sct, Scx, Scyl3, Sdc1, Sdf4, Sdk2, Sebox, Sec14l1,
Sec24a, Sec24c, Secisbp2, Seh1l, Sel1l2, Selenos, Sema3f, Sema5b, Sema6c, Senp6, Senp8, Serbp1, Serf2, Serp1, Sertad1, Sertad3, Sertad4, Sesn3, Setd5, Setdb1, Setx, Sez6, Wbp4, Sf3a2, Sfrp1,
Sfrp2, Sfrp5, Sp5, Sgcb, Sgf29, Sgo1, Sgo2a, Sgsm2, Sgsm3, Sh2b3, Sh3bp1, Sh3bp4, Sh3bp5, Sh3gl1, Sh3gl2, Sh3rf1, Sh3rf3, Sharpin, Shc3, She, Shisa2, Shisa4, Shox2, Shroom3, Shroom4,
Siah1a, Sik2, Sim1, Sinhcaf, Sirpa, Sirt7, Siva1, Six5, Ska3, Ski, Skic2, Skida1, Slc10a4, Slc10a7, Slc11a2, Slc12a4, Slc12a8, Slc15a1, Slc15a4, Slc16a1, Slc16a14, Slc18a1, Slc19a2, Slc1a4, Slc20a1, Slc22a3,
Slc24a4, Slc25a1, Slc25a10, Slc25a11, Slc25a12, Slc25a16, Slc25a25, Slc25a28, Slc25a32, Slc25a36, Slc25a4, Slc25a40, Slc25a42, Slc25a5, Slc25a51, Slc26a2, Slc26a4, Slc26a5, Slc27a2, Slc27a3, Slc27a4, Slc2a1, Slc30a1, Slc30a5, Slc32a1,
Slc35a1, Slc35a3, Slc35a5, Slc35b4, Slc35e3, Slc35f5, Slc38a3, Slc39a10, Slc39a13, Slc39a3, Slc3a2, Slc45a3, Slc4a2, Slc4a8, Slc52a2, Slc5a5, Slc61a1, Slc66a1, Slc6a1, Slc6a17, Slc6a2, Slc6a6, Slc6a7, Slc71a2, Slc72a1,
Slc7a5, Slc7a6, Slc7a6os, Slc8a3, Slc9a2, Slc9a7, Slc9a8, Slit2, Sltm, Slx9, Smad1, Smad3, Smad6, Smad7, Smap1, Smarcb1, Smarcd1, Smarce1, Smc4, Smc5, Smg1, Smim15, Smim3, Smoc1, Smoc2,
Smo, Smox, Smpd3, Smtnl1, Smtnl2, Snai1, Snai3, Snap23, Snap29, Sned1, Snip1, Snn, Snph, Snrnp35, Snrpa1, Snrpd1, Snrpe, Snrpn, Snta1, Sntb2, Snu13, Snx13, Snx18, Snx21, Snx30, Snx9,
Socs2, Socs3, Socs4, Sod1, Sorbs1, Sorcs2, Sowaha, Sox1, Sox11, Sox12, Sox17, Sox18, Sox2, Sox21, Sox4, Sox9, Sp8, Sp9, Spag8, Spata2l, Spata31d1a, Spata32, Spata33, Spats2l, Spc24,
Specc1, Spg21, Spice1, Spint2, Spire2, Spmap2l, Spock1, Spock2, Spr, Spred1, Spred2, Spry1, Spry2, Spsb4, Sptan1, Sptssa, Srd5a1, Srd5a3, Srebf1, Srm, Srp9, Srpk1, Srrm1, Srrm2, Srsf1,
Srsf2, Srsf5, Srsf7, Ss18, Ss18l1, Ssbp4, Ssh2, Sstr4, Ssu72, Ssx2ip, St3gal4, St6galnac2, St8sia5, Stac2, Stag1, Stam2, Stambpl1, Stard3nl, Stard7, Stat1, Stc2, Stk25, Stk3, Stk35, Strn,
Stt3b, Stub1, Stx12, Stx6, Stxbp4, Stxbp6, Styxl1, Styxl2, Sub1, Sugp1, Sugp2, Sumf1, Sumo3, Susd6, Suv39h2, Suz12, Svil, Swap70, Sycp1, Sycp2, Syf2, Syngr2, Syngr3, Synm, Synpo2l,
Sypl1, Syt9, Tab1, Tac4, Tacc2, Taco1, Tacr2, Tada1, Taf11, Taf12, Taf1c, Taf1d, Taf5, Tafa4, Tal1, Tamalin, Tamm41, Tardbp, Tas1r3, Tax1bp1, Tbc1d1, Tbc1d10a, Tbc1d12, Tbc1d16, Tbc1d5,
Tbc1d8, Tbc1d9, Tbpl1, Tbx18, Tbx4, Tbxa2r, Tcea1, Tcf12, Tcf15, Tcf3, Tcp1, Tcte2, Tdrd3, Tdrd6, Tead1, Tenm4, Tent2, Tent4a, Polk, Terb1, Terf1, Terf2, Terf2ip, Tesk1, Tesmin, Tex46,
Tfdp1, Tfdp2, Tgds, Tgfb2, Tgif2, Tgm2, Thap4, Thbs3, Them6, Thoc5, Thumpd1, Tial1, Tigar, Timm10, Timm23, Timm50, Tinf2, Tiparp, Tiprl, Tk2, Tkt, Tlcd3a, Tlcd5, Tle1, Tle2,
Tle3, Tle4, Tll1, Tln1, Tlx3, Tm2d1, Tm2d2, Tm2d3, Tm7sf2, Tm9sf2, Tm9sf3, Tmbim1, Tmc7, Tmcc2, Tmco4, Tmed10, Tmed8, Tmem106b, Tmem106c, Tmem11, Tmem121b, Tmem131, Tmem131l, Tmem132e, Tmem135,
Tmem145, Tmem150a, Tmem158, Tmem160, Tmem163, Tmem168, Tmem17, Tmem170, Tmem177, Tmem192, Tmem198, Tmem201, Tmem229b, Tmem231, Tmem242, Tmem245, Tmem268, Tmem41a, Tmem43, Tmem44, Tmem47, Tmem50a, Tmem54, Tmem62, Tmem64,
Tmem70, Tmem80, Tmem86a, Tmem9b, Tmie, Tmod3, Tmpo, Tnfaip3, Tnfrsf21, Tnip2, Tnnc2, Tnpo1, Tom1, Tomm20, Tomm22, Tomm40, Tonsl, Top1, Top6bl, Tpbg, Tpd52, Tpd52l2, Tpgs2, Tpi1, Tpk1,
Tpr, Tprkb, Tprn, Tpsb2, Tpsg1, Tra2a, Tradd, Traf4, Traf6, Trappc3, Trappc6a, Trhde, Trib1, Trib2, Trib3, Tril, Trim13, Trim26, Trim27, Trim33, Trim39, Trim47, Trim50, Trim65, Trim7,
Trim8, Trim80, Trim9, Trip13, Trmt2a, Trmt6, Trmt61a, Trnau1ap, Trp53i11, Trp53inp1, Trp53rkb, Trpc4ap, Trpm7, Tsc22d1, Tsen15, Tsen34, Tsen54, Tsg101, Tsku, Tsn, Tsnax, Tspan12, Tspan15, Tspan18, Tspan4,
Tspyl1, Tsr1, Tssk3, Tssk6, Ttbk2, Ttc14, Ttc39b, Ttc7, Ttc9, Ttc9c, Ttyh3, Tubb6, Tubgcp2, Tubgcp3, Tubgcp4, Tulp3, Tusc1, Tusc2, Tut7, Twf1, Twsg1, Txn1, Txndc11, Txnrd1, Ubac1,
Ubap2, Ubb, Ube2a, Ube2d1, Ube2g1, Ube2g2, Ube2i, Ube2j1, Ube2k, Ube2l3, Ube2o, Ube2t, Ube2w, Ube3a, Ube3c, Ube3d, Ubfd1, Uba52, Ublcp1, Ubqln1, Ubr1, Ubr2, Ubtd1, Ubxn2a, Ubxn4,
Uchl3, Uchl5, Uck1, Uck2, Ufsp2, Uggt1, Ugt1a1, Uhrf2, Ulk2, Unc13a, Unc5b, Unc5c, Uncx, Ung, Upf1, Uqcrb, Uqcrh, Usf1, Uso1, Usp1, Usp13, Usp16, Usp22, Usp29, Usp33,
Usp38, Usp39, Usp43, Usp53, Ust, Utf1, Utp14a, Utp18, Utrn, Uvrag, Uxs1, Vac14, Vamp3, Vamp5, Vars2, Vash1, Vat1, Vbp1, Vcf1, Vcp, Vcpkmt, Vdac2, Vdac3, Vegfa, Vegfc,
Vezt, Vldlr, Vmp1, Vps16, Vps25, Vps26b, Vps29, Vps36, Vps37a, Vps37b, Vps4a, Blm, Vrk2, Vrk3, Vstm2a, Vstm5, Vsx1, Vti1a, Vtn, Vwa2, Wac, Wapl, Wars2, Was, Wasf3,
Wasl, Wdfy3, Wdhd1, Wdr20, Wdr26, Wdr41, Wdr6, Wdr75, Wee1, Whamm, Wif1, Wipf1, Wipi2, Wnt11, Wnt5a, Wnt9b, Wrnip1, Wscd2, Wt1, Wtap, Wwox, Xbp1, Xpa, Xpnpep1, Xpo1,
Xpo4, Xpo5, Xpo6, Xpr1, Xrcc2, Xtbd1, Yap1, Yars2, Yeats2, Yeats4, Yes1, Yipf3, Yipf4, Ykt6, Ylpm1, Yme1l1, Yrdc, Ythdf2, Ywhab, Yy1, Zar1, Zbtb1, Zbtb11os1, Zbtb2, Zbtb25,
Zbtb37, Zbtb40, Zbtb44, Zbtb46, Zbtb5, Zbtb9, Zc3h12a, Zc3h15, Zc3h7a, Zc3hav1l, Zcchc3, Zcrb1, Zdhhc1, Zdhhc14, Zdhhc17, Zdhhc20, Zdhhc6, Zer1, Zfa-ps, Zfand5, Zfhx3, Zfp105, Zfp106, Zfp113, Zfp119a,
Zfp12, Zfp13, Zfp14, Zfp219, Zfp263, Zfp27, Zfp276, Zfp277, Zfp280d, Zfp281, Zfp3, Zfp334, Zfp354c, Zfp365, Zfp367, Zfp36l2, Zfp385b, Zfp398, Zfp423, Zfp428, Zfp438, Zfp445, Zfp451, Zfp473, Zfp52,
Zfp553, Zfp593, Zfp598, Zfp623, Zfp637, Zfp646, Zfp655, Zfp668, Zfp687, Zfp740, Zfp764l1, Zfp786, Zfp790, Zfp799, Zfp866, Zfp869, Zfp871, Zfp872, Zfta, Zfyve16, Zfyve28, Zic5, Zkscan17, Zkscan8, Zmat3,
Zmiz1, Zmiz1os1, Znhit2, Znrf1, Zpbp2, Zpr1, Zranb2, Zscan10, Zswim4, Zzz3
